Pathway: Xanthinuria Type II
Species: Mus musculus
Database: PathWhiz, Enrichment Map gene sets
Identifier: PW000489
Note: members projected from human orthologs

Genes (37):
- Xdh (xanthine dehydrogenase)
- Pfas (phosphoribosylformylglycinamidine synthase (FGAR amidotransferase))
- Guk1 (guanylate kinase 1)
- Entpd5 (ectonucleoside triphosphate diphosphohydrolase 5)
- Pde10a (phosphodiesterase 10A)
- Gmpr (guanosine monophosphate reductase)
- Impdh1 (inosine monophosphate dehydrogenase 1)
- Prps1l1 (phosphoribosyl pyrophosphate synthetase 1-like 1)
- Nudt5 (nudix hydrolase 5)
- Gucy1b1 (guanylate cyclase 1, soluble, beta 1)
- Hprt1 (hypoxanthine phosphoribosyltransferase 1)
- Gucy1a2 (guanylate cyclase 1, soluble, alpha 2)
- Entpd8 (ectonucleoside triphosphate diphosphohydrolase 8)
- Nudt2 (nudix hydrolase 2)
- Gmps (guanine monophosphate synthetase)
- Adss2 (adenylosuccinate synthase 2)
- Gart (phosphoribosylglycinamide formyltransferase)
- Rrm2 (ribonucleotide reductase M2)
- Aprt (adenine phosphoribosyl transferase)
- Ak1 (adenylate kinase 1)
- Txn1 (thioredoxin 1)
- Pde4d (phosphodiesterase 4D, cAMP specific)
- Ampd1 (adenosine monophosphate deaminase 1)
- Nme6 (NME/NM23 nucleoside diphosphate kinase 6)
- Pnp (purine-nucleoside phosphorylase)
- Itpa (inosine triphosphatase (nucleoside triphosphate pyrophosphatase))
- Paics (phosphoribosylaminoimidazole carboxylase, phosphoribosylaminoribosylaminoimidazole, succinocarboxamide synthetase)
- Ada (adenosine deaminase)
- Rrm1 (ribonucleotide reductase M1)
- Dguok (deoxyguanosine kinase)
- Gda (guanine deaminase)
- Adsl (adenylosuccinate lyase)
- Adcy2 (adenylate cyclase 2)
- Atic (5-aminoimidazole-4-carboxamide ribonucleotide formyltransferase/IMP cyclohydrolase)
- Nt5c2 (5'-nucleotidase, cytosolic II)
- Atad1 (ATPase family, AAA domain containing 1)
- Ppat (phosphoribosyl pyrophosphate amidotransferase)
